# eph

Organism: Homo sapiens
Source: Harmonizome dataset GeneRIF Biological Term Annotations
Set type: biological term
Association: gene-biological term associations from literature-supported statements describing functions of genes
Measurement: association by literature curation

Genes (24):
EFNA3, EPHA7, EPHB4, HIC1, EPHB1, STAT3, EFNB2, EPHA4, EPHA1, EPHA3, VAPB, F7, EPHA2, EFNB1, ADAM10, MMP2, MMP9, EFNA4, EPHB6, EFNA1, EPHB2, F3, ELAVL1, ITGA3
